Organism: Homo sapiens
Source: miEAA, miRPathDB GO Biological process mature

microRNAs (7):
hsa-miR-1-3p, hsa-miR-21-5p, hsa-miR-206, hsa-miR-126-5p, hsa-miR-1-5p, hsa-miR-186-5p, hsa-miR-126-3p

microRNA set: positive regulation of axon guidance
